Gene set: Echovirus E26 VP1
Species: Homo sapiens
Database: Enrichr library Virus-Host PPI P-HIPSTer 2020
Set type: human proteins that interact, or are predicted to interact, with a virus or viral protein
Resource: http://phipster.org/

Genes (52):
- SRPK2 (SRSF protein kinase 2)
- YWHAB (tyrosine 3-monooxygenase/tryptophan 5-monooxygenase activation protein beta)
- CFHR1 (complement factor H related 1)
- BRCA1 (BRCA1 DNA repair associated)
- EZR (ezrin)
- NPM1 (nucleophosmin 1)
- ATM (ATM serine/threonine kinase)
- RAD23B (RAD23 nucleotide excision repair protein B)
- UBC (ubiquitin C)
- CSMD2 (CUB and Sushi multiple domains 2)
- KIR3DS1 (killer cell immunoglobulin like receptor, three Ig domains and short cytoplasmic tail 1)
- CSMD1 (CUB and Sushi multiple domains 1)
- SRC (SRC proto-oncogene, non-receptor tyrosine kinase)
- C4BPB (complement component 4 binding protein beta)
- LILRB1 (leukocyte immunoglobulin like receptor B1)
- PFAS (phosphoribosylformylglycinamidine synthase)
- EP300 (EP300 lysine acetyltransferase)
- CD8A (CD8 subunit alpha)
- STAT1 (signal transducer and activator of transcription 1)
- YWHAZ (tyrosine 3-monooxygenase/tryptophan 5-monooxygenase activation protein zeta)
- SRPX (sushi repeat containing protein X-linked)
- CD46 (CD46 molecule)
- CFHR5 (complement factor H related 5)
- CFH (complement factor H)
- CFHR4 (complement factor H related 4)
- SELP (selectin P)
- YWHAH (tyrosine 3-monooxygenase/tryptophan 5-monooxygenase activation protein eta)
- SVEP1 (sushi, von Willebrand factor type A, EGF and pentraxin domain containing 1)
- SFN (stratifin)
- CSNK2A1 (casein kinase 2 alpha 1)
- ELAVL1 (ELAV like RNA binding protein 1)
- VARS1 (valyl-tRNA synthetase 1)
- ARHGEF4 (Rho guanine nucleotide exchange factor 4)
- SUMO2 (small ubiquitin like modifier 2)
- CFHR3 (complement factor H related 3)
- BAG3 (BAG cochaperone 3)
- ITGA4 (integrin subunit alpha 4)
- FBLN7 (fibulin 7)
- YWHAE (tyrosine 3-monooxygenase/tryptophan 5-monooxygenase activation protein epsilon)
- NOTCH1 (notch receptor 1)
- LILRB2 (leukocyte immunoglobulin like receptor B2)
- YWHAQ (tyrosine 3-monooxygenase/tryptophan 5-monooxygenase activation protein theta)
- GRB2 (growth factor receptor bound protein 2)
- FN1 (fibronectin 1)
- GABBR1 (gamma-aminobutyric acid type B receptor subunit 1)
- UBD (ubiquitin like modifier D)
- ICAM1 (intercellular adhesion molecule 1)
- VCAM1 (vascular cell adhesion molecule 1)
- CFHR2 (complement factor H related 2)
- YWHAG (tyrosine 3-monooxygenase/tryptophan 5-monooxygenase activation protein gamma)
- STAT3 (signal transducer and activator of transcription 3)
- CD55 (CD55 molecule (Cromer blood group))
